# GO0051533 positive regulation of nfat protein import into nucleus

Organism: Homo sapiens
Source: miEAA, miRWalk GO mature

microRNAs (7):
hsa-miR-148b-3p, hsa-miR-16-5p, hsa-miR-19a-3p, hsa-miR-203a-3p, hsa-miR-26b-5p, hsa-miR-34a-5p, hsa-miR-615-3p
